Pparg
Mus musculus, miEAA, miRTarBase mature

microRNAs (3):
mmu-miR-146a-5p mmu-miR-27a-3p mmu-miR-27b-3p
